Organism: Homo sapiens
Source: Biocyc, Enrichment Map gene sets

Genes (14):
ACAT1 ACAT2 ACMSD AFMID ALDH8A1 DHTKD1 ECHS1 GCDH HAAO IDO1 IDO2 KMO KYNU TDO2

Pathway: L-tryptophan degradation (kynurenine pathway)
Identifier: TRYPTOPHAN-DEGRADATION-1
